Regulator: MXI1 (MAX interactor 1, dimerization protein)
Species: Homo sapiens
Database: RegNetwork

Targets (3076):
CETN4P, C9orf85, CCZ1B, CITED4, RPS28, CERK, SCAMP1, ZNF513, GLRX, MTFP1, TAF9, PUDP, MINK1, TKT, UTP23, HNRNPM, PSG6, KDM3A, ATXN3, SLX1B, GLRX5, ARHGAP22, LRRC74B, NDUFAF6, RAB11FIP2,
SURF6, APEH, SLC25A26, EIF1B, RXRB, CLCN2, PRR7-AS1, VPS36, IRAK4, HDAC2, RIDA, HSPA1B, DLL3, MLH3, ETFDH, TMEM69, DPEP1, OGFOD2, H2AC11, MAP9, PARN, IGF2BP3, E2F3, ZNHIT3, KREMEN2,
WDR90, BEND3, SMG1P3, KLHL5, LPCAT4, TUBB4B, MLLT1, EMC7, OBI1, TMED3, CCDC169, MAN1B1-DT, GCDH, MIR550A1, OSGEPL1, RCL1, RPL12, FDXACB1, CYB5D1, MIR5189, SSH3, VPS11, SSX2IP, MINDY2, KLF10,
HSD17B14, NRF1, ARAP1, IVNS1ABP, CASC2, GNA13, EMC2, ALG3, ALDH5A1, CAMK2G, MOB3B, ZMYM6, NOL4L, ADAM10, MLANA, PGGT1B, EPB42, ARL16, PLPPR2, SPART, EIF3F, VARS1, TMEM80, ZNF417, HNRNPDL,
USP15, WRN, CARD14, CAMTA1, PIP5KL1, DHX34, DDX59, ZNF800, LMBRD1, RPIA, TM2D3, ATAD3B, LRRC74BNL, ZNF589, ODC1, LNX1, TMEM79, NADSYN1, TSTD2, LINC00839, COX6A2, C17orf100, PIWIL4, DMPK, DOP1A,
SYNGR2, ABCB10, MIR4453, RPN1, MIR3136, SLC16A1, AZIN1, ILF3-DT, RASSF3, SMIM12, LOC730668, CDYL, E2F6, SPNS1, LAMA5, MDH1B, COQ4, MBTD1, MRPL18, TTC28-AS1, PPP2R5C, DDX18, COL25A1, TRNT1, SLC7A8,
EIF2B3, RPL35, LINGO3, RPS2, MOCOS, BRI3BP, AMDHD1, TRIP13, RNASEH1, JMY, NAPA, MS4A15, MIR1244-1, RNF138, HOXC13, CCNB1IP1, SNORA3A, BACC1, NDUFA11, MNX1-AS1, ARFGEF2, HPSE, HMG20A, CDKL1, NATD1,
GET3, DAD1, BTG1, PRAME-AS, STRA6, CLN8, FBXO32, ACP1, ACO2, ATR, TRMT10C, FAXDC2, ARMC6, BCL7B, ATF6B, ORMDL1, CHMP4A, PLAGL1, MATK, HSPA5, AKR1A1, SLC7A5, ACVR1B, ATF6, NGLY1,
PRKAR2B, TXNRD2, LOC153684, ACHE, KBTBD3, MTR, FAM86DP, TRAPPC6A, S100A6, SPI1, ULK3, BLOC1S3, HEIH, MAPT-IT1, PTDSS1, RNF44, AMIGO3, ZBTB35, KIDINS220, CAPG, RHOBTB1, TOMM6, LRRC3-DT, FAAP100, PPA1,
MTX1, DPH1, PES1, FAM138E, MCCC1, CHRNB4, TUT1, YPEL2, HOXA3, MYBBP1A, INTS4P2, GCLC, PNPO, NOP58, PTMA, ZNF503-AS2, MED26, TMEM43, SNORA48, SNX16, NUDT19, CHLSN, DDX5, DPH2, PPAT,
RELL1, ERN1, CGAS, PRKAR1A, HGS, HMGA1, KDM6B, SNORD50A, DIO2, CMC1, RPAIN, TTLL12, CDR2, AMPD3, CXCR5, KLHDC3, ZNF37BP, NUP37, KLHL28, MAN2C1, LINC-PINT, SRC, WDR89, CMTR2, ZNF778,
ITFG2, HCN3, FSAF1, FYCO1, PFKP, TMEM192, SNORD68, PPP1R12B, SLC35D4, RAN, TASP1, TMEM259, ETV1, RBM3, NOTCH1, MIR4514, RABEP1, PALM3, SLC7A5P1, PCBP1, MYH7B, PTPN7, PDSS1, ACOT7, UQCC2,
CCND2, SLC20A1, RPL10, FKBP5, USP14, LINC00630, NPRL3, SNORA64, GSG1, ATP5PB, LOC145783, HIPK1, CCDC106, EMC1, RSU1, CPNE7, DLL4, SACK1F, TCFL5, VPS37C, NUP188, NDUFAF4, CFAP57, PPP2R3C, ZNF84,
TRIB1, ART5, NAAA, PARK7, CEP152, DLG2, GIT1, MID1IP1, RGS19, ARHGEF3, APRT, ABR, MYC, TMEM273, GEMIN7, LOC283922, IRS2, IL16, ADISSP, ZFAND6, PLEKHF2, RHOG, CRTC2, PRSS8, SNAI2,
PLK1, SMAD3, MIR4665, LINC00652, EGFLAM-AS4, LINC00114, ODAD3, URI1, MIR3199-2, HBQ1, PRKDC, CREBRF, SNORA50C, PSME3, BATF3, THNSL1, ANKRD45, SLAMF8, FKBP10, ZNF628, ZNF181, ZNF653, MIR4710, DNAJC1, FBL,
HDAC3, CYTIP, FAM13B, CHML, ALX4, MRPS27, MTAP, MIR320A, TNKS2, TAF1, PRR34, PFDN5, TNFRSF8, GEMIN4, SEPSECS, RCC2, DBN1, NEAT1, PER1, RUSC1-AS1, FAU, PGP, RCOR2, WDFY1, ARF1,
DENND6B, UBIAD1, ZNF581, PRR29, SUCLG2, DDN, PRSS21, ACVR2B, PDP2, GPR108, LAPTM4B, MRFAP1L1, LIPC, DERL1, ABCA15P, DYRK1B, SNAP29, EZR, IPO7, HCG17, MTCH2, VAC14, HEXA-AS1, FAM193B, RASA4,
TRMT2A, MRPL3, STIP1, ACACA, GALT, TMEM154, CEP83-DT, MIR1306, SSR3, FAM86C1P, MNT, RBM15B, SHMT2, FAHD1, FEM1C, RPA1, LTO1, MIR449C, MYO1H, LINC01126, MIR4256, ZAR1L, ME2, PHYKPL, NXT1,
NFX1, SIN3A, ZBTB49, DERL3, ZNF767P, FHOD1, TEPSIN, CHD9, PCGF2, TAGLN2, LY9, MTA2, BLVRB, DDX54, IMPACT, ZMAT1, CCDC174, AIMP2, RAD54L, SLC6A15, RMND1, POLR3G, SNORA67, ZNF587, MIR497HG,
BSG, SLC43A1, MRPL35, TMEM116, IFT81, LSS, NCR3LG1, SNORA13, DNAAF10, PGGHG, TMEM147-AS1, OSBPL9, TTC41P, OSGEP, LRRC26, CERS6, BCL2L2, HOXD9, KIFC2, FAAP20, ZC2HC1C, SLC39A14, MIR548O2, TESPA1, EFCAB12,
PUS1, AGAP3, TSR3, ACTL6A, SLC30A7, TUBB3, CAPN2, THBD, PI3, FAM138A, RNASEK, HSF2, EN2, THBS3, NBEA, SYS1-DBNDD2, MIR1181, TRIP10, SLC49A4, YBX2, LYRM7, RTL10, RAP2C, FAABTP, UBAC1,
GCFC2, ESYT1, MIR4441, SARM1, ADSS1, ADCK1, DARS1, PPFIBP2, TMUB1, DLX2, TRMT11, DHRS4, ESYT3, PGM2, VTN, BCL9L, ACTR5, CAD, CTBP2, NMRAL1, AGPAT2, AEN, DTYMK, TALDO1, TGM2,
GNG12-AS1, RPS6KA5, TAF8, KANSL1L, MUC1, KRTAP4-8, COQ8B, DHX37, C11orf68, KLHL35, PSMG4, UFD1, BOLA2B, RHOF, CENPM, ARRB2, C22orf23, TRMT61A, RSPRY1, EXOC3-AS1, PWP1, GAL3ST2, SEMA6B, HAGHL, ABHD8,
TIMM10, SPEN-AS1, LZTS2, FAM138F, BID, POLR2H, NOL3, NFIL3, PSEN2, SART3, TEKT4P2, NDUFA7, MIR92B, LINC01465, EIF4E, SPATA46, FBXL5, BMI1, PDPR, HSPE1, CHIC2, CIZ1, JKAMP, PRADC1, JMJD8,
TMEM52, SNHG4, INHBE, HPS5, RAI14, CTIF, ASB7, GPC2, PTDSS2, COMMD3-BMI1, IL34, PHF10, SNORD56, LMBR1, C15orf61, KLHL17, NR1D2, SFXN4, MATR3, STXBP2, DLC1, ZNF783, NR0B2, GDAP2, PTCD2,
KLF3, BYSL, SLC25A22, SMPDL3A, NADK, ACY3, HMGA2, TCHP, SLC33A2, FAM90A1, LOC554206, TLCD1, PI4KA, OSER1-DT, ECE2, SLC36A1, C22orf46P, NUBP1, ZBTB24, COX20, RPP40, CNRIP1, TRAF3IP2, ASB2, CDK5,
ZNF573, MSH5-SAPCD1, SNORD78, NT5DC2, OIP5-AS1, PHF20L1, PLOD1, BIVM, PRAME, DOCK6, SDF4, JMJD6, HOXD1, PHKG2, CLCN4, UPP1, HOTAIR, DUSP2, KCNN1, CNTNAP1, CCDC71, RAB5C, TOMM20, MEX3D, PDAP1,
FASN, UBXN6, RNU6ATAC, TRIP4, AK2, QTGAL, SLC9A2, SMAD2, SLC38A9, ZNF317, NOL11, SSTR1, ASXL1, MAPRE1, MYCN, TERT, HPS6, UXT, DNAJC8, DNASE2, ZDHHC8, RRP12, WDR81, EPS8L1, CAMP,
DYNC2H1, HOXC11, ZCCHC7, CNOT4, PLA2G4F, EEA1, PIP5K1C, GTF2B, MAFK, MPHOSPH6, P2RX5, FAM174C, PNPLA1, GLB1L2, PUS7L, SNORA74A, ZHX2, FGF8, EBNA1BP2, SYNGAP1, ZNF446, PCOLCE2, CCDC38, WDR75, PSD,
MPV17, MIRLET7I, AKAP12, SNORD77, SLC25A25, LINC00887, COPS7A, UPRT, DVL2, CLIC4, AMIGO1, HOOK2, BCAP31, MICOS10, ELAVL3, CYBC1, ZPBP2, SECTM1, UNG, AGAP11, ATP13A3-DT, TIMM44, ZNF626, ROCK1P1, GATD1,
RPRD1B, PIK3R4, MIER2, LYN, SNORD110, ADNP2, TARBP2, PRR3, SPRYD3, URB2, SCD, LINC03033, AOC3, DDX52, DHX33, MIR20A, ZNF8, MIR3193, FTCDNL1, LINC02593, EDEM3, GPR176, ESRRA, RORC, GSPT1,
MDH2, HSPA9, TGFB2-AS1, MAP3K10, SLC2A8, TMC6, DPAGT1, NOL6, FRA10AC1, MSH5, DDX42, FBXW7, CBR1, EXPH5, LIN7B, FTL, NFE2L2, SNORD80, ABCG1, MIR3651, GPRC5B, PCBP1-AS1, SNORD74, SET, EEF2KMT,
CBX3P2, ANTKMT, TREX1, SH3GL1, RPL27A, POLR2L, IPO4, DNAAF2, SNORA14B, DBIL5P, ELK1, AFAP1-AS1, NME1-NME2, PPIF, TTLL6, SLC39A8, MFSD11, H3P6, CEP83, FCHSD2, AURKC, PINK1, HES7, MIR1244-3, YAP1,
SLX1B-SULT1A4, TFB1M, ZNRF4, ANGEL1, MIR1244-2, PSMC2, CDK8, SGTB, TNS4, SNORD104, GTF3C6, NET1, GALNT2, FOXN4, HOXD10, GPSM2, GIGYF1, FOXO3, GNPAT, JUND, KANSL1, C5AR2, DNAJC30, MTHFSD, MED20,
CDC73, ANKRD37, ACY1, SLC4A8, MCRIP2, RASSF2, IRF9, SETDB2, LFNG, POLG, ETFB, BCAS3, PGAP2, FBXO17, ZNF706, CDK6, MICAL1, TIGD2, ZBTB33, PFN1, ERO1B, METTL26, PRR5-ARHGAP8, ZFTRAF1, LINC02226,
AP3M2, SLC41A3, SLC35H1, MORC1, B3GNT2, ITGB1BP1, COMMD10, DNPH1, PIF1, CNNM4, UTP25, UBA52, ATP5MC1, PLEKHG3, ZBTB37, DHODH, THAP6, SLC35B2, RABEPK, EEF1B2, MBLAC2, CEACAM1, H4C9, ATOH7, FAM120C,
SECISBP2, SNORA24, C2, MED31, STAT3, ENO1-AS1, MIR1469, MEST, P4HTM, SOHLH2, OCA2, ACTR3C, PER2, SLC31A2, THAP12, SERF2-C15ORF63, SDF2L1, KIAA0930, PICSAR, SAYSD1, AASDHPPT, CUX1, SYNCRIP, SLBP, WWC2,
MICOS10-NBL1, RAB4A, STK4-DT, ELF4, ALKBH3-AS1, MICOS13, DBI, TXN, ACOT9, SEPHS2, XPO1, TFDP1, PLCB3, AMER1, HES2, ELOVL1, TRAPPC9, IRF2, ZBTB7B, RNF145, SMAD7, CKLF-CMTM1, TIMM17A, SNHG15, TOR1AIP2,
PHB1, SNORD12B, KLF1, KAT6B, XXYLT1, RRS1-DT, AHSA1, ECE1, LRRC27, MEN1, GALNT7, UQCC5, CAMK2N2, SYNRG, ECSIT, NOD2, ZNF280A, SEPTIN11, SNAPC4, TFB2M, CRACR2A, MTHFD1L, ANKRD49, FAM86B2, PITX3,
RHOD, FAM86EP, MEIOB, ARL15, SMIM26, CAMSAP1, SMG1, HOXB7, PTPRH, KLK15, TP53RK, CCDC188, ATP6V0E2, NLE1, EXOSC5, HERC5, CHCHD4, RBX1, SIRAL2, EIF3K, NRM, DANCR, GRK6, SSTR5-AS1, MAX,
P2RY2, FAM138D, PAQR7, H2AC12, RNF212, ACTMAP, BOLA2, ZFP92, TSEN2, TRAP1, WBP2, FANCD2, IRAK3, RHEBL1, MIR4482, SEPSECS-DT, PIEZO1, DNAJC25, SNX30, NDUFB9, MCRIP1, MIR200C, ZP3, PPIL2, TSN,
H2BC4, PPP1R3C, CBX5, C6orf62, BNIP3, C21orf91, LOC283710, C8orf58, PSMA5, EFTUD2, CPEB1, KIF18B, SLC12A9, SMIM10, KMO, FFAR1, MEGF9, POGLUT1, GTF2A1, MAPKAPK3, KIAA0232, INHBC, ALS2CL, SDHD, SYNPO,
RBM38, SMIM5, FEZ2, MORF4L2, THAP7-AS1, UBXN10, PIGP, SPIN2B, ZNHIT2, EOGT, KLF11, GRPEL1, COMMD3, LAMTOR4, PEX19, PIP4P1, SERHL2, RNU11, SLC16A3, NFIC, ZFP41, YPEL1, HSF2BP, PCCB, AKAP10,
MFHAS1, MIR1292, PRTG, OAF, POLR3GL, DHDDS, DLG1, TCP1, CDIN1, WDR74, MED28, SLC39A5, CCDC116, ITGBL1, MRPL45P2, TOP1, GTSF1L, MAPT, NAA40, WWC2-AS2, MSL3, SYT5, TIMM50, GAS1RR, HSPD1,
MTHFD1, PITPNB, RFESD, BTBD7, UXT-AS1, EFHC1, WASH5P, SLMAP, WDR35, HNRNPA1, GRWD1, RFX5, SCLY, ABCA17P, TMEM94, B3GAT3, DYRK3, SLC12A7, HAGLR, ETV4, ZSCAN29, BCR, UVSSA, PFKM, IKZF5,
MMAB, ZNF587B, CACUL1, ADI1, ATG2A, RPUSD4, TTI1, TRAF7, USE1, GBE1, MIR1207, TNFRSF1B, ATP6V1C1, MIR3154, TMCO6, POLR1G, ERCC8, AGFG2, ABCD1, SPRING1, RCHY1, ZFP36L2, SNORA21, FSCN1, HAP1,
XRCC3, CPEB1-AS1, PLEKHJ1, FNDC8, BBC3, UPF2, MICA, UTP14A, KCNJ2, LIG3, LINC00494, THAP5, HNRNPH3, PRDM2, SERPINE1, FDXR, HCG11, TZMP1, CHAMP1, GBA1LP, SETMAR, SMG1P1, PRICKLE3, SLC12A6, SMG6,
KCTD15, SUGP2, KLK8, MTHFD2L, ALKBH2, SNORD37, ERBB3, NARF, NTSR1, RXYLT1, SMYD2, RHBDD1, CLN3, TRMT6, C12orf43, NUP214, HSPE1-MOB4, RASGEF1C, ZRANB2-DT, G0S2, ZNF529, PQBP1, TBC1D17, MPP3, NAA60,
EXOC1, SLC5A11, PRMT2IP, SNAI1, GALK2, PPP1R9B, TPCN1, SNORD79, TMED1, ATG4B, KLF9, NME4, B3GALNT2, RPLP1, GMPPA, TRUB2, LAMP1, SLC25A32, ANO8, GLUD1, HSD17B8, TNFRSF14-AS1, TKFC, CHAF1A, SMC3,
ZNF146, DGCR5, TMEM263, NDUFAF8, DCAF11, ACTR3B, MIR451A, MIR4287, PRXL2B, G6PC1, EEPD1, UVRAG, MIR3618, CDH15, TRIP6, UBN1, TMEM18, PRMT1, EPO, LINC00589, GYPB, METTL25B, YIPF2, CLRN2, MRI1,
KHSRP, SLC19A1, MYNN, BRICD5, MDN1, SFXN2, DNAAF1, TCIRG1, SH2D4A, PTX4, COPZ1, CEP162, EHMT2, HOXB3, EN1, SLC16A9, HSF1, VLDLR-AS1, CA8, PNN, DIMT1, ACTL8, MIR4426, MSC, SLC4A2,
PFDN6, H2BC11, LRRC61, DHRS4L1, DHX35, GPBP1L1, ACLY, CDCA7, FUOM, LINC00863, TEAD4, SNORD19B, B3GALT6, RMRP, CTSF, AFG3L2, INKA2-AS1, FAM78B, KDM4B, TTLL11, MEX3A, TRAF2, PSMC6, HSBP1L1, CCDC124,
DMXL1, GKN1, BATF2, TSPOAP1, HPD, KIF17, HIF1A, DDX31, CENPE, GPN3, SRRD, ADCY3, UHRF1, CTTN, BRIX1, S100PBP, DECR2, CRKL, HPS4, SNORD52, TMEM167B, DGKQ, FKBP11, STAR, RASA2,
UTP20, CDSN, PCP2, HHEX, LNX1-AS2, CHTF8, ADAT1, SMG7, LRFN4, ELMOD3, BKGD, EPB41L4A-AS1, PAWR, COQ8A, TFRC, ARL3, HSPBP1, RHOH, ST7, GNL3, SNORA17B, POLI, DPH5, TTYH3, YBX3,
GIMAP2, GADD45B, MLEC, SPATA21, TMC8, TTI2, NRAS, ITGA7, FARSB, KIAA2013, EFNB1, SMG5, CPEB4, LENG1, TMF1, BHLHA15, TUBA4B, LAP3, SNHG5, SNHG3, OSER1, STK32C, CEP85L, ERCC6, SREBF1,
LRIG3, TLE4, EGFL7, ISG20, TAS1R3, POLR3D, RYBP, PTPRS, SCN5A, UCHL5, NBPF1, MSTO1, FNBP1, TOGARAM1, EFNA5, LINC02874, SMARCD1, NUTM2A-AS1, SLC25A6, ATG5, COLEC11, DCPH1, WNT10B, MMP23B, PPARGC1B,
HSF4, PUSL1, POFUT4, NME1, PHPT1, OLA1, TCP11, ARHGAP45, ZCWPW1, AFG2B, HADH, ELL, TMC5, FUNDC2, LINC00319, LOC646762, TMEM108, EVA1C, XPO4, C1orf198, RSAD1, C6orf52, TIMM13, ANKRD28, EP400P1,
P2RX5-TAX1BP3, ATPAF2, PCDHB5, ZFAT, FIS1, NEMP1, BRWD1, PTGES2, INSR, NUCLEOLIN, HSD11B2, DCLRE1B, IFT38, ATIC, STX18-AS1, RRP1B, CEP120, ACAP2, TMEM243, MBTPS1, MIR3202-2, WRAP53, SNORD81, ADIRF, WDR3,
RSPH14, MIR3652, MLXIP, ITGB1, ABCF1, SKIDA1, ALX1, SRGN, WNT2B, LRRC47, WASH3P, PRKAR1B, TMA16, CBLN1, MSI2, DIAPH1, ZNF239, CFAP251, EPN2, TAF1A, PDHB, TMEM88, CYRIB, NAA15, NSUN2,
FBF1, CISD2, RPUSD2, EMC3, SNORD7, MPC1, RNF157, ATF7IP2, SHC1, PPTC7, SERF2, PPM1G, ARHGEF10, HRC, SRD5A3, MIR3646, PLAAT2, NID1, MYO10, WDR83, GCM2, TMEM187, CIC, PLXDC1, CCL5,
INTU, ZNF496, SNORA3B, TMEM120B, STEAP3, EPOP, TIPE1, SNRPA, SNHG10, PPP1R3B, TUBGCP4, CCZ1, ALDOA, CCDC88C, KRI1, SNORD48, MXD4, SNHG7, SGTA, ING5, DNA2, MRM1, CEP57, PDE8A, SLC35C1,
ODAD1, PPP1R3E, NFKBIE, MIOX, NAA10, ZNRF3, LTAP1, POLR3K, APEX1, DHX40, RIOK1, GPHN, ACVR2B-AS1, EIF5A, SNORA80B, KIF26A, MRPS22, STX18, HOXA-AS3, KCTD5, CDK10, IMPA2, REPIN1, MTPAP, USP2,
RRP8, DMAC1, DOK1, MIR937, MEPCE, IGF2BP1, PARPBP, BUD31, FASTK, TRPM4, RPL13, SEPTIN9, TNIP1, MAN1B1, SNORD47, MIR550A3, MIR451B, DHCR7, ATP1B3, THOP1, ICOSLG, MIR636, TASOR2, RAB8A, MIRLET7BHG,
GIN1, RAP2A, PDZD7, EXTL2, MRTO4, LOC100270804, RAD1, PATZ1, STX10, PPP1R3F, PTGES3L, CDH23, POLRMT, SCARB1, PAXIP1, PTGR2, PNPLA2, TTC28, ART1, CD164, LOC652276, EIF5A2, AGTRAP, SLC39A7, SCRN2,
PEX10, CIRBP-AS1, ZNF583, PRIM2, TTLL13, GINM1, AGPAT5, DAGLB, MAMDC4, TPP2, CMIP, SFT2D2, FUT2BP, ICAM2, AGPAT3, ADAT2, CENPF, PSMA3, RRP7A, MCIDAS, DNAJB14, VDAC2, FAM138B, NME2, CKS1B,
CAMKK1, RASSF7, CLIC1, IL40, CYB561, ATP6V0B, RHBDD3, KRT5, MIR3917, LRRC34, FAM3C, WNK3, MIR3191, NUDT16L2P, PAQR5, MEOX1, FLJ42627, EIF4H, CTSH, RRAGB, LYZ, DDX21, CBS, PKNOX1, SMIM11,
SNORD76, NSMAF, RHEB, XRN2, MAP4K1, ESD, EIF3J-DT, GMNN, USP2-AS1, PRDM15, PRKRA, WEE1, LYAR, SLC26A2, LY6E, TNFRSF12A, JADE2, FABP3, CPA4, ZC3H8, MIR4799, SEMG2, LY6G6C, VIPAS39, PLD6,
CDC37, SNORD93, VWCE, MIR141, VPS26B, MAP2K3, TSC2, GLT8D1, CEP104, CACNB1, PIGW, AXIN1, CCNB1, MIR4520-2, HOXC13-AS, AKAP11, SNORA70, AK4, RIOX2, MIR3912, HOXA5, STRBP, STAT5A, TBKBP1, MRPL36,
PPP1CC, B4GALT2, BCL7C, MBTPS2, FAM138C, ADGRA3, CCDC32, MTFR1, POLR1E, GAS1, UTP4, RRP7BP, ANKRD13B, SMIM45, OPN3, ASB13, SIGMAR1, HES4, ACTRT3, TRIM25, ZFAS1, KATNB1, MFSD1, CAST, LMAN2,
SLX1A-SULT1A3, MRPL12, SIRAL1, ZNF718, UBE3D, WDR36, ACTN2, NPM3, YTHDF1, METTL23, MCEE, SLC71A1, LPIN2, SCAMP3, CHTF18, PSMC3, VIM, SNORA17A, ADAR, CDC42SE2, HSP90AA1, PPIH, GHDC, EGLN3, UBR4,
RITA1, RGS14, SCFD2, WDR43, CCDC191, ACIN1, RPS27A, ADNP, WDR26, CDIP1, LPP-AS2, NDUFB2-AS1, NDUFC1, SNORA33, SNORA9, EXOSC2, GTPBP3, NFIB, GTPBP1, ANXA2R, RAD17, PGCKA1, TXLNG, APOC1, SNHG8,
SLC7A5P2, HRAS, EEF1A1, MPST, RLF, CCDC107, MTCL2, PARP6, MAPRE2, PDE12, DCTPP1, SLC13A3, SLC7A2, BCOR, CFLAR, EIF3J, TMEM147, RSL1D1, OSBP, FLAD1, TMEM102, ARRDC4, JPT2, HUS1, PFKFB3,
POGLUT2, PLEKHH3, PRKCSH, C7orf25, PTER, BMP2K, NEU1, XYLT2, WASH7P, ICA1, MIR3188, ARHGEF1, FGFRL1, CCDC78, RMC1, DYNC2I1, RAC3, CENPBD2P, RBM15-AS1, QSOX2, SMIM1, NOP2, BEND6, CCDC61, PSG1,
FUBP3, SGO1, UCP3, POU3F1, RIMKLB, MORC2-AS1, CLUH, HAPSTR1, GAR1, TPM2, PACSIN2, MAPK1, ALOXE3, MIR337, HPDL, SEZ6L2, SLC25A45, SATB2, POLR3A, TNK2, MCCC2, GET4, SNORA26, ACAP3, ADHFE1,
NR2C1, CTF1, SNORD75, F8, NDRG3, PCIF1, RPL19, SNORA51, SMCHD1, C1QTNF12, SLC22A4, SPRY1, RAD23A, MVP, CHD1, ZNF860, RUNX1, ADSL, SRL, GPX1, PDK2, RAB40C, NUMBL, GTF3C4, KLHL8,
PDE3B, DRAXIN, LDHA, POLE4, TMEM126B, HAGH, PWP2, NUBPL, CENPU, PEX3, CEP131, FAM53A, THOC6, CHMP7, TAF1D, ECHDC3, KAT5, RFX7, RCC1, EIF1AX, P2RX7, ANAPC1, PACRGL, NDUFS7, IGF1R,
FLJ42351, GPR132, HEMK2, GPCPD1, BTF3L4, HMGCS1, TMEM86A, SELENOI, HNRNPL, ANKRD12, MIR4530, IRF5, SIPA1L3, TATDN1, UMODL1, CIAO2A, LOC100506730, PRKD2, LIMD1, AMN1, CLNS1A, SPSB1, HOXC9, CADPS2, NARS2,
NTSR2, PPP1R2, HDGFL2, BECN1, MSL2, RNF103-CHMP3, GMEB2, ABCA3, MAP7, RBM15, FBXL8, SYS1, EP400, CELSR3, TDRD10, MRPS18B, SIGIRR, TLE6, MON1A, CSRP1, ATF7IP, YBX1, XBP1, MIR18A, NEU3,
NUP50, SNN, LUC7L3, ENO3, AMMECR1L, HOXB4, SETD6, RRN3P3, KCNN4, MIR4453HG, SAXO2, BRD2, GSTO2, MIR4656, ILK, EBI3, FGGY, ARSG, PAK1IP1, SNHG20, OPLAH, KDM4A, CD38, CDCA4, FANCF,
TCF25, SMCO1, TEF, SYTL3, ARL4A, SNORA84, RAB11FIP1, LINC00944, NADK2, STAT5B, RPS19, NUDC, SEC16A, MILIP, USP3-AS1, PMS2, LINC00885, RAPGEF3, KIF23, COMMD9, DIO2-AS1, SMG7-AS1, MAL2, TRIM44, PYCR2,
HMOX2, ZC3H6, WDR46, IFI44L, SNRNP48, CHMP1A, SNORD101, TIGD5, ASL, AGTPBP1, C9orf43, TMA7, NHLRC1, CRABP2, GTF2IRD1, TPD52L2, NCOA6, RPRML, AIFM2, TIMM8A, ARHGDIA, SLC61A1, SLC43A3, PLEKHG2, RPUSD1,
HINFP, PTGES3L-AARSD1, TMX4, TEKTIP1, LOC256880, PSMA7, SCARNA13, ST3GAL4, TENT4A, LINC00471, ARMC10, YIF1A, MVK, LINS1, MDM2, MIR4674, COPS2, HGH1, MRPL40, LOC100272217, SETD4, CCND3, LINC03042, SLC50A1, RNASEK-C17orf49,
CDC7, INKA2, PURA, ATP1A1, ZC3H3, HSPBAP1, AKR7A2, ENO1, EHD1, P3H4, ATP9B, GADD45G, LTA, DKC1, PLEKHM2, ADK, GUK1, TSPOAP1-AS1, ITPK1-AS1, ISOC2, MARS2, SNORA29, STK35, MATCAP2, CARD9,
KAT6A, DHRS4-AS1, DNAAF19, MIR5087, MC1R, TUBA4A, KANSL1-AS1, CLDN14, PHLDA2, WASHC2C, SYCP2L, CCDC86, PTPRF, IMP3, SYDE2, UBE2R2, HSD17B7, PLIN3, PISD, MNX1, PRELID3A, LTBP4, DUSP5, IMMP2L, TAF6L,
STC2, RRP9, MRE11, LRRC3, RAB17, APOBR, PKM, RFC4, PPP1R10, MACROD1, CD300A, EVI5L, SCAP, LCMT1, DNAJB9, RSPH3, FAM174B, PPP1R18, SMIM20, DCTN5, UBR5, AKNA, RPS15, NDUFS1, TRPV3,
ELP3, AFDN, MIR1250, CUTA, HECTD2-AS1, PROC, SLC25A15, MIR3621, MIR4767, HTATIP2, MRRF, FAM124B, PLIN2, MIR19A, ZFP91-CNTF, FERMT1, AKAP1, ATP13A2, INTS6, MTHFR, PPIA, SLC2A13, RPL22, AGL, PRRT2,
LINC00426, DRAP1, SNU13, NPL, FKBP9P1, PIM3, LAT2, SGMS1, SHISA7, PTGES2-DT, STK33, TFAP4, HIF3A, NUDCD3, TCP10L, DNTTIP2, MYO16, CABLES1, LINC01278, BOLA1, MIR193B, SH3BP2, TDP1, CALHM6, TIMM8B,
SLC25A39, ZBTB7C, EFL1, ZNF839, GTPBP10, EPM2A, POLR2F, HILPDA, DHX36, PI4K2B, BOK-AS1, AGGF1, SORD, POLR1B, PPP1R13L, CDK5RAP3, MIR9-3, MIR5088, MTERF3, PSMC4, ANKRD34A, OAZ1, ADRA2B, TMEM138, MYG1,
EXOC3, CDK20, SNORD86, NIBAN3, ZFYVE28, SNORD88C, DDB1, CEBPA-DT, CHRM1, MIR4449, MIR762, SNX8, NR6A1, LENG9, COL20A1, AP3M1, PLCG2, EEF1D, KIF2A, MSTO2P, DDX46, RBM20, MPG, SLC1A5, MSH4,
SEC14L1, POLA1, RGS2, CITED2, BUB3, PUF60, PROZ, CIART, FAM86HP, SLC30A3, RPS9, IRF2BP1, ZDHHC23, ENC1, LINC00324, FOXH1, LOC728752, ATG16L2, SOST, TBC1D3F, IMP4, TRIM14, PLEKHG4B, CNPY1, SPG21,
THAP4, STYXL1, SNX5, CREM, VMAC, AXIN2, SH3YL1, RPS6, SLC6A6, EFCAB11, DRC10, FN3KRP, KAZN, PLA2G4A, PEAK1, CDK4, PNMA6A, MIR4479, ERMP1, SNORA74B, TP53INP1, MUTYH, KHDRBS1, STK4, SPATC1L,
MAT2A, CASP8, LASP1NB, THAP7, PRDM4, ARHGEF16, TXNDC12, ZC3H15, PDE4A, SLX1A, SNORD60, MIR4779, FXYD4, AP3D1, RGS16, NIPAL3, ZNF552, SNORA6, POLE3, WIPI1, MZB1, CCDC47, SNORD57, PRDX3, CCDC126,
GNAL, TXNDC11, TAMM41, MXD1, LINC00847, FAF1, METTL17, ZNF17, MIR181A2HG, BCKDK, AMPD2, HDHD5, PLEKHG4, COMTD1, CNST, MPHOSPH10, MIR4716, ZFYVE27, RUFY3, EPB41, FHIT, FAM131C, QRFP, RUNDC1, FADS3,
MIR550A2, MIA2, CCND1, EVPL, RHBDF1, EEF2K, SDR39U1, SPCS1, FGF11, RBM4, UBE2V1, RPUSD3, MROH5, HSP90AB1, BCL6, CDKN2C, THY1, HEATR3, UBASH3A, LOC642361, SNORA71D, NAA50, SNHG17, SLC75A1, CD63,
MRPL20, GOLIM4, HSD3B7, PPP1R14B, ZC3HAV1L, MRPL45, RBM18, COTL1, WDR77, SLC29A1, UQCR11, ARID3A, CSDE1, COX10-DT, DNAJA3, BRSK1, SFMBT2, TTL, QKI, DBNDD1, NEDD1, SLC20A2, EIF4EBP3, SOAT1, RPL26L1,
PACSIN3, ST3GAL1, SPATA25, ARX, SCRIB, SYNJ2, ARHGAP4, CDC16, MAP3K21, CDC20B, RAB11FIP3, FRMD8, CCNE2, ERLIN1, CLN6, DDOST, ZFP64, HMOX1, RFX1, SSBP4, POLR3H, MOGAT3, ZNF598, PRKCA, ENKUR,
LINC02418, SERPINI1, ASB6, UBE2D3, GOLGA5, HCG18, SLC16A6, DUSP23, FAM216A, SIAH1, ABTB2, CTRL, QDPR, C9orf40, STMN1, MFSD12, ZNF296, ZNRF2, SNORD19, SMARCD3, C10orf143, NABP1, IFT140, SLC5A6, SHISA4,
IMMT, MIR132, MRPL34, CUL4B, AKT1S1, GAMT, CDKN2D, PARP3, RTP2, DNALI1, DRC4, TCF12, TBK1, SNORA69, TGFBRAP1, OGT, ZNF485, PPM1A, LRRC56, SMG1P5, NDUFS6, KPNA4, LINC00570, BIRC7, MCM9,
TRDMT1, NLRP12, SNORD100, ZNF771, TRIM50, OSBPL10, MEF2D, SRSF6, RNASEH1-DT, MACC1, NR2F2, GRK4, CMSS1, BTN3A2, GAS5, CEP89, TAF5L, ZNF595, STARD10, NIPSNAP1, ZC3H4, PIM1, LZTFL1, LCLAT1, SKINT1L,
ZNFX1, FAM86FP, MAP1S, AK1, TLNRD1, ABCC10, FKBP2, S100P, KCNAB2, MARS1, MIR3649, CLINT1, ANXA4, KIAA0586, FAF2, FOXP4, RAB36, RPF2, METAP1D, MCM7, HADHB, LTK, MLX, MUC2, DUS3L,
ZNF280B, EIF3E, PPRC1, PSMB3, ANP32B, RNASEH2B-AS1, ST7-OT4, FAM86C2P, GABPA, RAB42, SNHG32, SPRYD4, MICAL2, RNF207, KCNH4, PRKAG2-AS1, LOC100506178, PLA2G12A, BCL2L2-PABPN1, PRDX4, CCDC8, CCT5, MEA1, IFRD2, RNF5P1,
POLR2D, NTRK1, TESK2, MRPL48, PIK3R3, PRR5, UTP18, ZSCAN2, CD7, TBCEL, RHOQ, PLEC, PLAC8, DPY19L2P3, PCID2, MIR3675, LRPPRC, PSCA, TMEM185B, DAZAP1, ZNF24, MIR199B, H2BC12, HOGA1, MIR193A,
PDCD5, FAM161A, RPS6KA4, NPW, IPO13, ARID1A, REXO2, RPSA, HERPUD1, EIF4EBP1, MIR17, DHPS, USP6NL, EMP3, UTP11, LAMTOR1, CAMKK2, HADHA, GIPC1, KICS2, ST6GAL1, GGT1, PNPLA7, YEATS2, HSPH1,
BORCS6, HNRNPF, AATF, POP1, CD27-AS1, CNIH1, SLC39A6, GABARAPL2, NUS1, ARPC5L, FMR1, SHLD2, PLXNB1, HNRNPA0, GSS, SPART-AS1, TMEM184A, ZBED4, AKAP4, NAA25, SNORA41, DEF6, IGSF9, EBLN3P, TLE3,
PPIP5K1, FOXRED2, OTUB2, FAM156A, MYD88, TNPO2, SUN1, NAPA-AS1, PBRM1, CTHRC1, C2orf76, SLC25A27, PCED1A, NAB2, CISD1, ATP6V0E1, SCMH1, NPAS2, HIRA, SACK1A, CD2BP2, C2CD2, HOXA4, SEC23IP, DNAJA2,
LOC171391, TBX1, ITPA, FNIP1, TOMM5, SFT2D3, SIRT5, ELP6, SH2B3, CNPY3, TMED10, SLC2A4, ALG1, CKMT1B, L3HYPDH, ASPHD1, SLC9A5, SNORD82, HES6, MGME1, SLC26A11, MLXIPL, PRKCQ, FBXL2, VMA22,
BHLHE23, KIFC3, PNPLA3, FAH, FKBP1AP1, GDI2, PALD1, NAGLU, NMT1, STAG3, ENOPH1, RUSC1, NOC2L, ANKRD40, STT3B, ZNF57, UBE2V2, DPP7, ATP1B1, NAPSA, TRMO, BCL2L11, ZFPM1, GART, H2AZ1,
RETSAT, SMIM30, ELOVL5, VPS50, MROH6, ZNF324, LEF1, SNAPC5, RPL23, MIR4505, GTF3A, TBX3, BOD1, ATAD3A, MIR92A1, PDZD8, SNORD50B, MCRS1, NAT10, EWSR1, FNDC3A, INO80C, CYB561A3, MIR4458HG, MYCBP2,
TCEANC, ASPSCR1, TSPAN4, UBE2C, RPL39, YDJC, SHTN1, ZNF565, EIF2B5, SCARNA16, ZNF566, MYL12A, TOR4A, ABCC4, PDK1, JUNB, FAM76A, MTUS1, USP49, SPAG7, DYNLRB2, DCAF17, HBA1, ZNF580, GTF2H1,
RPS23, THADA, MIR1293, RBPMS, CDH24, GNPTG, VCF2, RRS1, MMP15, MIR4470, CKMT1A, PTGES, DGLUCY, STK25, DNAAF5, BHLHE40, AP4B1, ANKRD30BL, GAB4, NUTM1, GATA2, SSR1, NCBP1, SNORD12C, KMT2A,
TIMM29, TMEM51-AS1, EZH2, DNAJC22, TRIM8, G6PC3, TIMM17B, USO1, GCSH, CKLF, CD320, C19orf48P, MIR4458, QTRT2, PRR7, UBFD1, TELO2, MRPL15, ACTRT2, BRCA1, PCCA, FADD, EIF4G1, WDR87, HES1,
USP36, PARVB, TRADD, BOP1, LINC00499, SCN8A, IRF2BP2, MIR142, PLOD3, NLN, RHOBTB3, THUMPD2, MSC-AS1, DZIP1, LINC00303, RAB3A, MIR196A2, WDSUB1, LOC100507557, FIRRE, CHSY1, MT1E, SLC25A1, POLD1, FAAP24,
LPP, ANKMY1, FLJ13224, FBXW8, RBM19, PC, BUB1B, SHE, RANBP1, TUBG2, CIDECP1, CRY1, ANAPC7, DCAF4, HSPA8, UBE2B, URAHP, MALAT1, SOCS5, LOC440028, SPPL3, LOC100268168, PDE4DIP, SNORD44, SELENOH,
ZNF202, CAGE1, DIABLO, TLL2, WASHC1, RPS12, PABPC1, COXFA4L2, AVEN, RANGRF, WASH2P, REX1BD, TMEM33, TXNDC5, ACADSB, RLIG1, WASHC4, COMT, SMIM19, CPSF3, KLF4, DNAJC2, P2RX6P, MIR4278, FAM86B1,
TMEM268, GNAI1, FGL1, TAF4B, LMNA, TNFAIP3, UBAP2L, CEBPA, DYNLT1, TST, HNRNPA1P10, ALOX12, ALDOC, VAV2, NEFH, VMA21, ASCL2, RHBDF2, INO80, SRSF2, KLF16, TFR2, GPATCH4, EMC9, YAF2,
LPCAT1, CRCP, CNDP2, LOC285074, MYO19, TBC1D3, NAIF1, S100A10, CCDC169-SOHLH2, FJX1, MIR4653, STPG1, COA7, NDUFAF2, HDHD5-AS1, LOC100289230, SUV39H2, EFNA1, ZFP36, C1orf216, DNAJB12, UCKL1, SNORA10, PAICS, CACNA1G,
CR2, ZNF114, RRM2, XKR9, ILF3, NUP98, SNORD12, TEAD3, RAP2B, CLK2, ATF1, MIR212, ZNF814, TXLNA, SELPLG, PRORP, LOC100289361, SNORD10, ABCB6, HSPA4, IL11RA, NOTUM, IL18, DRC9, TMEM255B,
TMEM151A, PINX1, WASHC2A, PDE4C, ERP29, MIF, DCAF13, SERPINH1, NOL7, FOXJ3, CCK, BCKDHA, UBA1, DHX58, RAB7A, SGK1, CCDC34, SNORD51, NINJ2, TOR1A, CLEC17A, SLC35F2, TNNI3, OPRL1, PTH2,
GMPPB, GEMIN5, TXNL1, CEBPB, ETS2, ZFP62, QTRT1, SQSTM1, FASTKD2, PSMA1, VKORC1L1, PAGE5, COL16A1, NTHL1, EEF1AKMT3, PRKCE, EIF3H, FOXK1, GNB1L, NEK11, LINC01270, TCOF1, SLC25A46, C1orf226, PRAM1,
F2RL3, ZFP91, IKZF3, RALGAPB, MIB2, TANGO6, ESYT2, FAM86B3P, HPCAL1, CCDC51, IKBKG, CFAP68, PARTICL, BBS5, MIR1204, NPM1, NEK8, MARCHF9, MXD3, KCNN3, ABCA1, ADCK5, ALG6, RPF1, SNRNP70,
IMPDH1, DNAJC25-GNG10, CYTH3, MIR19B1, TENT5B, IQCH-AS1, PGPEP1, AIG1, FBXL13, COX10, HMGN4, SETD7, LCN12, UCP2, ALDH3B1, CIRBP, PRDX1, NRROS, MIR4647, DGAT2, HEATR1, IARS1, LSM12, DPY19L2P2, SAE1,
UFSP1, SRM, RAB39A, GSDMD, UBR2, LINC00963, PFAS, PDIA5, MIR3132, PIK3CG, SUPV3L1, PLEK, TTC21B, MST1P2, HSP90B1, SNORA62, P2RX6, MRPL22, SEH1L, DUSP28, RNF5, MIR4797, KLHL21, PTCH1, RPL11,
ZDHHC16, ZZZ3, NOP56, SUMF1, ENOX1, ACAA1, DYM, KCMF1, LOC284798, SIN3B, WDR4, ATPSCKMT, ATP5F1A, PTK6, NEK1, HBA2, GBF1, AMDHD2, IRAG2, ADAMTS17, MIR665, H3-3A, FBXO33, LOC283214, ZDHHC5,
PEX16
